Gene list: GOBP_MESENCHYMAL_TO_EPITHELIAL_TRANSITION_INVOLVED_IN_METANEPHROS_MORPHOGENESIS
Species: Homo sapiens
Database: MSigDB 2026.2.Hs, GO biological process
Description: mesenchymal to epithelial transition involved in metanephros morphogenesis
Exact source: GO:0003337

Members (9):
GDNF LIF GREM1 STAT1 SIX2 PAX8 SALL1 SMO PAX2
